mitotic spindle assembly (GO:0090307)
Caenorhabditis elegans, WormEnrichr library GO Biological Process AutoRIF Predicted zscore

Set type: genes predicted for the term from their co-expression with genes already linked to it

Genes (200):
act-2, ani-1, aptf-3, ari-1.4, athp-1, B0205.9, bath-2, bath-42, brf-1, C08F8.3, C27D9.1, C49F5.6, C50B6.3, C50E3.5, C50F2.2, ccep-97, cdc-25.1, cdk-1, ced-3, citk-2, cku-70, cpb-3, crml-1, ctf-4, cye-1,
cyk-4, czw-1, D1044.6, deps-1, dna-2, dnsn-1, drp-1, drsh-1, dsb-2, dscc-1, dsh-2, duo-1, duo-3, dut-1, ect-2, efl-1, egc-2, egg-3, ergo-1, eri-1, exo-3, F14D7.2, F23D12.2, F26G1.1, F33E11.3,
F40F8.11, F41G3.6, F46B6.5, F52B5.2, F56C9.6, fem-3, gla-3, gld-3, glh-3, glp-1, gon-4, gpd-1, gsox-1, H04D03.2, H31G24.3, hat-1, hcf-1, hcp-1, hcp-2, hcp-4, him-1, him-17, hira-1, hop-1, hpo-40,
hrde-1, hrpk-2, hsr-9, icp-1, ifet-1, ima-1, imb-2, ints-7, inx-22, isw-1, K02F6.7, K09E3.7, K12D12.5, klc-1, klp-19, let-99, lex-1, lin-54, lotr-1, mbtr-1, mcm-10, mcm-2, mcm-3, mcm-4, mcm-6,
mcm-7, meg-1, meg-2, meg-3, meg-4, memi-1, memi-2, memi-3, mes-1, mes-4, mex-1, mex-5, mex-6, mig-5, mip-1, mip-2, mre-11, msh-2, msh-6, mut-7, nasp-2, nefr-1, nemp-1, nmy-2, nos-1,
npp-10, npp-14, npp-15, npp-19, npp-5, npp-8, ntl-2.2, oops-1, orc-1, orc-4, pash-1, pcn-1, pgap-1, picc-1, pig-1, plk-1, pold-1, pole-1, puf-11, puf-5, puf-6, puf-7, R09A8.2, R119.1, rad-51,
rcor-1, rga-3, rif-1.1, rmh-1, rnr-1, rpb-3, samp-1, scc-1, sep-1, set-24, sin-3, smc-4, smc-6, snpc-1.2, snpc-4, spd-2, spd-5, spn-4, spt-16, sumv-1, sun-1, swsn-2.2, T05F1.2, T07C4.3, T19H12.2,
T22D1.5, T24D1.2, tbc-2, tbp-1, tcab-1, tdpt-1, tim-1, trcs-2, ubq-1, ulp-2, usip-1, W03C9.2, W06B4.1, wago-1, wdr-5.3, wee-1.3, Y106G6H.6, Y14H12B.2, Y24F12A.1, Y43E12A.3, ythc-2, zen-4, zif-1, zwl-1, zyg-12
